# Homozygous alpha thalassemia

Organism: Homo sapiens
Source: DisGeNET, all sources
Class: Disease or Syndrome

Score below 0.1, mostly text-mined (19):
HBA1, HBA2, SEA, COL9A1, COL9A2, COL9A3, COMP, FCGRT, HBG2, HBZ, HP, PMCH, PSMA5, SCN8A, HBFQTL2, AP5Z1, HAMP, OR10A4, RN7SL263P

UMLS: C0472761
